Proximal tubular cell, Urine
Homo sapiens, CellMarker 2.0

Papers: Urinary Single-Cell Profiling Captures the Cellular Diversity of the Kidney. Journal of the American Society of Nephrology : JASN 2021 (PMID 33531352)
Tissue: Urine
Condition: normal

Marker genes (2):
- EPCAM (epithelial cell adhesion molecule): experiment (PMID 33531352)
- GATM (glycine amidinotransferase): experiment (PMID 33531352)
